# Eosinophilic cystitis

Organism: Homo sapiens
Source: Enrichr library Rare Diseases AutoRIF ARCHS4 Predictions
Set type: genes associated with a disease
Resource: https://amp.pharm.mssm.edu/geneshot/

Genes (200):
ABTB1, ACSL1, ADAM8, ADCY7, ADGRE2, ADGRE5, ANXA11, AOAH, AP5B1, APOBR, AQP9, ARAP1, ARHGAP25, ARHGAP27, ARHGAP30, ARHGAP4, ARHGAP45, ARHGEF1, ARHGEF11, ARHGEF2, ARRB2, ATG16L2, ATP2A3, BCL3, BCL6,
C5AR1, CCR1, CD14, CD300LB, CFP, CHST15, CLEC7A, CSF2RB, CTDSP1, CTSS, CYTH1, CYTH4, DENND4B, DGKZ, DNM2, DOCK2, DOK3, DYSF, EFHD2, EHBP1L1, ELF4, EMILIN2, EML3, EVI2B, FBRS,
FCGR2C, FCGRT, FCN1, FGL2, FGR, FMNL1, FPR1, FURIN, GAK, GLT1D1, GMIP, GNAI2, GPSM3, GRK2, GRN, HCLS1, HK3, HLA-A, HLA-B, HLA-E, HRH2, IL10RA, IL17RA, IL6R, IQSEC1,
IRAK3, ITGAM, ITGAX, ITM2B, KCNQ1, KLF13, LAPTM5, LCP1, LGALS9, LILRA1, LILRA6, LILRB2, LILRB3, LITAF, LRCH4, LRP10, LRRC25, LSP1, LYN, MAN2B1, MAP3K11, MAP3K3, MAPKAPK2, MCL1, MGAT1,
MPEG1, MVP, MXD1, MYD88, MYO1F, MYO9B, NADK, NBEAL2, NCF1, NCF1B, NCF2, NCF4, NCKAP1L, NFAM1, NLRC4, NOD2, NPL, NUCB1, OGFR, OSCAR, P2RY13, PARP10, PIK3AP1, PIK3R5, PILRA,
PLBD1, PLCB2, PLEKHO2, PLXND1, PPM1M, PPP1R12C, PPP1R18, PPP1R9B, PREX1, PRKCD, PSAP, PTAFR, PTPN6, PTPRE, RAPGEF1, RARA, RIN3, RPS6KA1, RXRA, SAMHD1, SBNO2, SECTM1, SH3BP1, SIGLEC14, SIGLEC5,
SIGLEC9, SIPA1, SIRPA, SIRPB1, SIRPB2, SLC11A1, SLC12A9, SLC15A3, SLC43A2, SMAP2, SPI1, STAT5B, STAT6, STK40, STX11, STXBP2, SUN2, SYK, TAP1, TBC1D2B, TBXAS1, TCIRG1, TEP1, TGFB1, TGOLN2,
THEMIS2, TLN1, TLR2, TLR4, TLR8, TMEM127, TNFRSF14, TNFRSF1A, TNFRSF1B, TNFSF13, TOM1, TRAPPC14, TYK2, TYMP, UNC93B1, USF2, VASP, VSIR, WAS, WDR81, WDTC1, WIPF1, ZDHHC18, ZNF710, ZSWIM8
